# E2f3

Organism: Mus musculus
Source: miEAA, TransmiR Transcription factors precursor

microRNAs (74):
mmu-mir-1306, mmu-mir-12197, mmu-mir-25, mmu-mir-7074, mmu-mir-7652, mmu-mir-6915, mmu-mir-7019, mmu-mir-3112, mmu-mir-574, mmu-mir-8105, mmu-mir-1934, mmu-mir-1893, mmu-mir-7078, mmu-mir-3062, mmu-mir-7089, mmu-mir-106b, mmu-mir-7036b, mmu-mir-7082, mmu-mir-7081, mmu-mir-700, mmu-mir-719, mmu-mir-30d, mmu-mir-12186, mmu-mir-101c, mmu-mir-6236,
mmu-let-7i, mmu-mir-200c, mmu-mir-6914, mmu-mir-93, mmu-mir-701, mmu-mir-1947, mmu-mir-7679, mmu-mir-7077, mmu-mir-8109, mmu-mir-5616, mmu-mir-15b, mmu-mir-687, mmu-mir-7675, mmu-mir-3058, mmu-mir-7115, mmu-mir-5101, mmu-mir-3618, mmu-mir-141, mmu-mir-6345, mmu-mir-6374, mmu-mir-3098, mmu-mir-16-2, mmu-mir-151, mmu-mir-1249, mmu-mir-3473e,
mmu-mir-1933, mmu-mir-1191b, mmu-mir-6994, mmu-mir-340, mmu-mir-1970b, mmu-mir-1930, mmu-mir-103-2, mmu-mir-7008, mmu-mir-6902, mmu-mir-7054, mmu-mir-7658, mmu-mir-7669, mmu-mir-693, mmu-mir-7084, mmu-mir-6975, mmu-mir-7003, mmu-mir-8094, mmu-mir-12192, mmu-mir-6911, mmu-mir-6951, mmu-mir-7039, mmu-mir-1892, mmu-mir-6538, mmu-mir-7063
